Organism: Canis lupus familiaris
Source: Gene Ontology annotations
Aspect: molecular function
Evidence codes: IEA electronic annotation

Genes annotated directly (1):
- NQO2 (N-ribosyldihydronicotinamide:quinone dehydrogenase 2): enables, IEA

GO term: obsolete resveratrol binding
OBSOLETE. Binding to resveratrol.
Identifier: GO:1905594
